# endocytic vesicle lumen

Organism: Canis lupus familiaris
Source: Gene Ontology annotations
Aspect: cellular component
Evidence codes: IEA electronic annotation

The volume enclosed by the membrane of an endocytic vesicle.

Genes annotated directly (1):
- CSF3 (colony stimulating factor 3): located in, IEA

Identifier: GO:0071682
Parent terms: is a intracellular organelle lumen; part of endocytic vesicle
